Burn Goodship syndrome
Homo sapiens, Enrichr library Rare Diseases AutoRIF ARCHS4 Predictions

Set type: genes associated with a disease
Resource: https://amp.pharm.mssm.edu/geneshot/

Genes (200):
RALGAPA1, USP24, ASTN2, UTRN, ARID1B, TPR, ELF2, AFDN, TIGD1, NKTR, NUMA1, VPS13D, OGT, TMEM212, CLASP1, NCOA2, BLOC1S6, DICER1, SRCAP, ADAMTSL3, KDM2A, ZC3H11A, TAOK1, SPEN, NSD1,
TTC3, B4GALNT2, MTCL2, TRRAP, TET2, ARHGAP35, FAM228B, NIPBL, POGZ, ZNF704, HECTD4, MECP2, ATXN3, SMCHD1, KALRN, TNRC6A, KMT2A, HUWE1, CDK12, RERE, TJP1, RBM33, KAT6A, SRRM2, BRAF,
PHF12, FSIP2, ANKRD17, POLR2J3, PNISR, SETD5, SMG1P1, RREB1, ZNF37BP, RP11-124L9.2, BAZ2B, AAK1, KIF1B, USP34, BLTP1, AHCTF1, RB1CC1, KMT2D, SBK1, UNC80, EP400, ANKRD36, BOD1L1, NBPF10, HAPSTR1,
SYNE2, NCOA6, CHD2, CHD6, FMR1, HERC2, NFAT5, SULT1B1, SFPQ, AKAP13, MRTFB, BAZ2A, NSD3, RICTOR, TRPS1, SPG11, MIA3, NECTIN4, DST, DDHD1, NUFIP2, HELZ, REV3L, MSL1, CLIP1,
ZNF609, GOLGA4, ZNF621, LMTK2, KMT2C, GOLGB1, TNRC18, TANC2, WDFY3, SETD2, BDP1, FRK, PRDM2, ARHGEF12, MIPOL1, UBXN7, ODF2L, MGA, AFF4, PCNX1, TAF1, ANKRD11, MYCBP2, RASEF, FAM241A,
VPS13B, BRWD1, UBN2, WDR26, RABGAP1, ADAM32, ZKSCAN1, PURB, ARID1A, NR2C2, CLN5, ZNF217, SZT2, CHD7, LYST, GATAD2B, MACF1, DLG5, DIP2B, FOXK1, GRHL2, ATAD2B, SFT2D2, TCF20, WNK1,
MICAL3, NF1, SMARCC2, VPS13C, ATOSA, DCAF16, PCNT, HIVEP1, RALGAPB, FRYL, NEDD4, CFLAR, EP300, PRRC2B, UBR5, INTU, CREBBP, MBD5, PCM1, CEP350, PRRC2C, SECISBP2L, SMG1, JMJD1C, AP000769.1,
GSK3B, YLPM1, HERC1, ARHGAP21, MED13L, YOD1, KIAA1328, UBR4, BIRC6, CELSR3, TMEM45A, RNF169, DDX17, OGA, AKAP9, WASH5P, NOPCHAP1, RPAP2, GSE1, ATP9B, DYNC1H1, MED13, HNRNPU, ERVW-1, ZBTB37
